Organism: Homo sapiens
Source: miEAA, miRPathDB Reactome mature

microRNAs (2):
hsa-miR-1270, hsa-miR-620

microRNA set: Synthesis of (16-20)-hydroxyeicosatetraenoic acids (HETE)
